# macroautophagy

Organism: Mus musculus
Source: miEAA, miRPathDB GO Biological process mature

microRNAs (1):
- mmu-miR-16-5p
